Phenotype: Elevated CSF fumarate concentration
Species: Homo sapiens
Database: Human Phenotype Ontology gene annotations
Description: An increased concentration of fumarate, an intermediate in the citric acid cycle, in the cebrebrospinal fluid.
Identifier: HP:0033503
Parent terms: is a Abnormal CSF metabolite concentration

Genes with this phenotype in their diseases (1):
- COX4I1 (cytochrome c oxidase subunit 4I1): mitochondrial complex IV deficiency, nuclear type 16 (OMIM:619060, 1/1)
